# AT5G08520

Organism: Arabidopsis thaliana
Source: AGRIS AtRegNet

Confirmed direct targets, PMID 25533953 (2):
IRX1 PHB

Confirmed direct targets, activated, PMID 26243618 (3):
- NAC019 (NAC domain containing protein 19)
- NCED3 (nine-cis-epoxycarotenoid dioxygenase 3)
- RD26 (NAC (No Apical Meristem) domain transcriptional regulator superfamily protein)
